Organism: Rattus norvegicus
Source: Reactome, Enrichment Map gene sets
Note: members projected from human orthologs

Genes (2):
- Ywhaz (tyrosine 3-monooxygenase/tryptophan 5-monooxygenase activation protein, zeta)
- Notch4 (notch receptor 4)

Pathway: NOTCH4 Activation and Transmission of Signal to the Nucleus
Identifier: R-RNO-9013700.1
